# hypertrophic cardiomyopathy 16

Organism: Xenopus laevis
Source: Alliance of Genome Resources disease annotations
Evidence codes: IEA electronic annotation

A familial hypertrophic cardiomyopathy that has material basis in heterozygous mutation in the MYOZ2 gene on chromosome 4q26.

Associated genes (2):
- myoz2.S (myozenin 2 S homeolog): implicated via orthology, IEA based on MYOZ2 (Hsa)
- myoz2.L (myozenin 2 L homeolog): implicated via orthology, IEA based on MYOZ2 (Hsa)

Identifier: DOID:0110322
Synonyms: cardiomyopathy familial hypertrophic 16; CMH16; MYOZ2-RELATED CONDITION
Parent terms: is a familial hypertrophic cardiomyopathy
